NAC083 (AT5G13180) (part 4 of 4)
Arabidopsis thaliana, AGRIS AtRegNet

DAP-seq targets, PMID 27203113, continued:
CASP2, CASP5, CAT3, CAX3, CAX4, CAX5, CAX6, CAX7, CB5-C, CBF1, CBF4, CBL1, CBL10, CBL5, CBL6, CBL7, CBL9, CBSX3, CCD7, CCD8, CCL, CCoAOMT1, CCR1, CCR2, CCR4,
CCT1, CCX4, CDA1, CDC25, cdc2cAt, CDEF1, CDG1, CDKB2;1, CDKC;1, CDL1, CDR1, CDS5, CEG, CEL3, CEL5, CEN2, CEP1, CEP2, CEP3, CER1, CER2, CER7, CESA1, CESA4, CESA6,
CESA9, CFM3A, CHAT, CHI, ChiC, CHIL, CHLM, chr31, CHR4, CHUP1, CHX10, CHX11, CHX12, CHX14, CHX15, CHX17, CHX2, CHX20, CHX24, CHX25, CHX27, chx28, CHX3, CHX6A, CHX9,
CIB22, CID10, CID11, CID12, CID9, CIL, CINV1, CIP1, CIP8, CIPK1, CIPK12, CIPK13, CIPK17, CIPK18, CIPK19, CIPK20, CIPK21, CIPK22, CIPK23, CIPK4, CIPK7, CKB3, CKB4, CKI1, ckl12,
CKL13, CKL6, CKX2, CKX3, CLC-A, CLC-C, CLC2, CLE1, CLE10, CLE11, CLE12, CLE14, CLE16, CLE17, CLE18, CLE2, CLE26, CLE4, CLE42, CLE44, CLE7, CLE9, CLF, CLH2, CLL1,
CLL2, CLO4, CLPB2, CLPC1, CLPP4, CLPR1, CLPR4, CLPS5, CLPX, CLV1, CLV3, CM1, CM3, CML11, CML41, CML42, CMPG1, CNGC10, CNGC12, CNGC15, CNGC16, CNGC18, CNGC7, CNGC8, COB,
COBL10, COBL11, COBL5, COL5, COPT3, COPT5, COR47, CORI3, COW1, CP1, cpHsc70-2, CPISCA, CPK14, CPK16, CPK17, CPK18, CPK19, CPK20, CPK22, CPK24, CPK25, CPK27, CPK29, CPK31, CPK5,
CPK6, CPL1, CPL2, CPL5, CPNIFS, CPR1, CPR5, cPT4, cPT5, cPT6, cPT9, CPZ, CRD1, CRF1, CRF11, CRF2, CRF3, CRF6, CRF7, CRF9, CRK10, CRK12, CRK13, CRK14, CRK16,
CRK18, CRK2, CRK23, CRK24, CRK25, CRK27, CRK3, CRK30, CRK31, CRK32, CRK36, CRK37, CRK38, CRK4, CRK40, CRK41, CRK42, CRK5, CRK7, CRK8, CRP4, CRR41, CRR7, CRT1b, CRTISO,
CRY2, CSD2, CSI1, CSK, CSLA01, CSLA07, CSLA11, CSLB01, CSLB02, CSLB03, CSLB04, CSLB06, CSLC04, CSLD2, CSLD4, CSLD6, CSLE1, CSLG1, CSLG2, CSN5A, CSR1, CST, CSTF77, CSY1, CTF2B,
CuAO1, CUC1, CVL1, CW14, CW7, CWINV2, CWINV5, cwINV6, CXE16, CXE18, CXXS1, CYC1BAT, CYCA1;2, CYCA2;3, CYCA2;4, CYCA3;3, CYCB1;4, CYCB3;1, CYCD1;1, CYCD7;1, CYCH;1, CYCJ18, CYCP2;1, cycp3;1, CYCP4;2,
CYCP4;3, CYCT1;1, CYP38, CYP51G1, CYP51G2, CYP702A1, CYP702A2, CYP702A3, CYP702A6, CYP704A1, CYP704B1, CYP705A12, CYP705A16, CYP705A23, CYP705A24, CYP705A4, CYP705A8, CYP706A1, CYP706A2, CYP706A3, CYP707A1, CYP707A3, CYP708A1, CYP708A3, CYP709B1,
CYP709B2, CYP710A1, CYP710A2, CYP710A3, CYP711A1, CYP712A2, CYP714A1, CYP714A2, CYP716A1, CYP718, CYP71A23, CYP71A25, CYP71B10, CYP71B14, CYP71B16, CYP71B2, CYP71B21, CYP71B23, CYP71B26, CYP71B27, CYP71B3, CYP71B32, CYP71B33, CYP71B34, CYP71B36,
CYP71B37, CYP71B38, CYP71B5, CYP71B9, CYP72A14, CYP72A7, CYP735A1, CYP735A2, CYP76C1, CYP76C2, CYP76C3, CYP76C4, CYP76C5, CYP76G1, CYP77B1, CYP78A10, CYP78A5, CYP78A6, CYP78A7, CYP78A8, CYP78A9, CYP79C1, CYP79C2, CYP79F1, CYP81D1,
CYP81D11, CYP81D3, CYP81D4, CYP81D5, CYP81D6, CYP81G1, CYP83A1, CYP83B1, CYP86A1, CYP86A4, CYP86C1, CYP86C2, CYP86C3, CYP86C4, CYP87A2, CYP89A2, CYP89A5, CYP89A7, CYP91A2, CYP94B1, CYP94B3, CYP94C1, CYP94D1, CYP96A1, CYP96A10,
CYP96A14P, CYP96A15, CYP96A2, CYP96A3, CYP96A4, CYP96A5, CYP98A3, CYSA, CYSD1, CYT1, D27, D6PK, DA1, DAA1, DABB1, DAD1, DAN1, DAR2, DAR3, DAR4, DAR5, DAR7, DAW1, DAYSLEEPER, DAZ2,
DBR1, DCL1, DCL4, DCP5-L, DEG1, DEG13, DEG2, DEG3, DELTA-OAT, DELTA-TIP, DES-1-LIKE, DFR, DG1, DGAT3, DGK1, DGK4, DGK5, DGK6, DGL, DGR1, DGS1, DHAR1, DI21, DIN10, DIN9,
DIR6, DIS1, DIS2, DJ1A, DJ1B, DL1, DLAH, DML1, DML2, DMR6, DMT2, DOF1, DOF2, DOF4.3, DOF4.7, DOF6, DOGT1, DOR, DOT2, DOX1, DPA4, DPB, DPBF2, DPE1, DPE2,
DREB19, DREB1A, DREB26, DREB2A, DREB2B, DRM1, DRP4A, DRP4B, DRP4C, DRP4D, DRS1, DSEL, DSS1(I), DTX35, DUF 10, DUF4, DUF7, DUO3, DUR, DVL21, DWF4, DXPS1, DXPS3, DYL1, DYT1,
E13L3, EB1B, EBS, EBS3, EC1.3, EC1.4, EC1.5, ECB2, ECH2, ECT8, EDA12, EDA14, EDA18, EDA2, EDA24, EDA31, EDA36, EDA5, EDA6, EDA8, EDF3, EDS5, EFE, EGL3, EGY2,
EHD2, EICBP.B, EIF3C, EIF4A-2, EIF4A1, EIF4B2, EIF4G, eIF6B, EIN2, ELF3, ELF4-L1, ELF7, ELF8, ELF9, ELP, ELP6, EMB1144, EMB1290, emb1379, EMB1467, EMB1674, emb1692, EMB1923, EMB2107, emb2170,
emb2191, emb2204, EMB2271, EMB2296, emb2444, EMB2730, emb2731, emb2734, emb2742, emb2746, EMB2758, EMB2766, EMB2785, EMB2795, EMB3011, EMB3012, EMB3103, EMB3120, EMB3143, EMF1, EMF2, EML1, EMS1, ENA, ENDO5,
ENODL18, ENODL19, ENODL20, ENODL4, EP1, EPF2, EPR1, ERA1, ERCC1, ERD1, ERD2, ERD2B, ERD3, ERD5, ERD6, ERD7, ERF104, ERF11, ERF110, ERF12, ERF13, ERF14, ERF15, ERF2, ERF38,
ERF4, ERF6, ERF7, ERF71, ERF8, ERG28, ERH3, ERL1, ERL2, ERO1, ERO2, ERS2, Erv1, ESE2, ESE3, ESK1, ESL1, ESM1, ESP, ESP1, ETR1, ETR2, ETT, EULS3, EXL2,
EXL4, EXL6, EXLA3, EXLB1, EXO70A2, EXO70A3, EXO70C2, EXO70H1, EXO70H3, EXO70H5, EXO70H7, EXP26, EXP3, EXPA1, EXPA10, EXPA16, EXPA17, EXPA18, EXPA19, EXPA5, EXPA6, EXPA9, EXPB1, EXPB2, EXPB4,
EXPB6, FAB1, FAB1B, FACE2, FACT, FAD2, FAD3, FAD6, FAF1, FAF2, FAF3, FAH1, FAO3, FAP1, FAR1, FAR4, FAR5, FAR6, FAR8, FASS, FATB, FBA2, FBD1, FBH3, FBH4,
FBR12, FBW2, FD, FD1, FER3, FEZ, FH3, FH4, FH8, FHL, FHY1, FIM1, FIP2, FKBP12, FKBP13, FKBP53, FKF1, FLA1, FLA11, FLA12, FLA15, FLA16, FLA17, FLA2, FLA21,
FLA7, FLP1, FLS2, FLS3, FLS5, FMO GS-OX1, FMO GS-OX3, FMO GS-OX4, FNR1, FOLB2, FP3, FPF1, FPS2, FQR1, FRA8, FRB1, FRD3, FRO1, FRO2, FRO3, FRO5, FRO7, FRO8, FRS1, FRS10,
FRS3, FRS4, FRUCT5, FT, FTA, FTIP1, ftsh3, FTSH6, FTSH8, FUC95A, FUM2, FUR1, FUS3, FUT11, FUT4, FY, FYPP1, FZR3, G18F, G3Pp1, G3Pp2, G3Pp3, G6PD5, GA1, GA2,
GA20OX1, GA20OX2, GA20OX3, GA20OX4, GA2OX4, GA2OX6, GA2OX8, GA3OX2, GA3OX3, GAD3, GAD5, GAE3, GAE5, GAE6, GALK, GALS2, GALS3, GAMMA-VPE, GAMT1, GAMT2, GASA1, GASA2, GATA19, GATA2, GATA20,
GATA23, GATA4, GATA5, GATA9, GATB, GATL10, GATL3, GATL7, GAUT10, GAUT14, GAUT2, GBF1, GBF3, GBF6, GCL2, GCS1, GCT, GDC1, GDH1, GDI, GDI1, GDPD2, GDPD3, GDU1, GDU2,
GDU3, GDU4, GEA6, GEM, GER1, GEX2, GEX3, GFAT, GG1, GGP1, GGP3, GGPS2, GGPS4, GGR, GGT2, GGT3, GH3.17, GH9A1, GH9B11, GH9B13, GH9B14, GH9B15, GH9B16, GH9B18, GH9B5,
GH9B6, GH9C2, GH9C3, GHR1, GHS1, GID1C, GIK, GILT, GIP1, GIP2, GIS, GL2, GL3, GlcNAc1pUT1, GlcNAc1pUT2, GLDP1, GLDP2, GLIP1, GLIP6, GLK2, GLL22, GLN1;4, GLP4, GLP6, GLP7,
GLP9, GLR1.1, GLR1.3, GLR2.3, GLR2.4, GLR2.5, GLR2.7, GLR2.8, GLR2.9, GLR3.4, GLR3.5, GLR3.6, GLT1, GLTP1, GLTP3, GLU2, GLX2-4, GLY2, GLYI4, GLYI8, GME, GMI1, GNA1, GOA, GolS1,
GolS4, GONST2, GOX1, GPAT1, GPAT2, GPAT3, GPAT5, GPAT6, GPAT7, GPAT8, GPK1, GPX2, GPX8, GR-RBP1, GRF11, GRF2, GRF8, GRI, GRP16, GRP19, GRP2B, GRP9, GRX4, GRXC2, GrxC5,
GRXS13, GSL05, GSL09, GSL10, GSL11, GSO1, GSO2, GSTF12, GSTF4, GSTF7, GSTU12, GSTU14, GSTU18, GSTU2, GSTU20, GSTU22, GSTU23, GSTU24, GSTU5, GT13, GT18, GTA2, GTC2, GTE2, GTE3,
GTE7, GTG2, GTL1, GTR1, GTR2, GulLO3, GulLO6, GulLO7, GUN5, GUT1, GUT15, GXM2, GXM3, HA1, HA2, HA4, HA6, HA8, HA9, HAB1, HAC12, HAI1, HAI2, HAK5, HAL3A,
HAM2, HAOX1, HAP13, HAP8, HAT2, HAT22, HAT3, HAT3.1, HB-12, HB-2, HB-3, HB-7, HB-8, HB1, HB16, HB18, HB2, HB21, HB22, HB27, HB34, HB53, HBI1, HCD1, HCF109,
HCF173, HCF208, HCF244, HCT, HDA05, HDA2, HDA6, HDA9, HDG1, HDG10, HDG11, HDG2, HDG4, HDG7, HDH, HDS, HEC1, HEC3, HEMA2, hemb2, hemf2, HEXO3, HGO, HHP1, HINT3,
HIPP21, HIPP22, HIPP25, HIPP27, HIR2, HIS1-3, HISN6B, HK1, HK2, HKL3, HKT1, HLS1, HMA2, HMA3, HMA4, HMA5, HMG2, HMGB1, HMGS, HMT-1, HO4, HON4, HOT5, HP6, HR1,
HR4, Hrd1B, HRS1, HS1, HSD2, HSD5, HSF4, HSFA3, HSFA6A, HSFA7A, HSFA9, HSFB4, HSL1, HSL2, HSP81-2, HSP91, HST, HTA7, HTB9, HTH, HUB2, HVA22B, HVA22D, HVA22F, HVA22G,
HVA22H, HVA22J, HXK1, HYR1, IAA1, IAA10, IAA13, IAA14, IAA16, IAA18, IAA2, IAA20, IAA29, IAA30, IAA31, IAA32, IAA33, IAA34, IAA8, IAA9, IAGLU, IAMT1, IBH1, IBR1, ICDH,
ICK1, ICK5, ICK6, ICR1, IDA, IDD1, IDD14, IDD16, IDD2, IDD4, IDD5, IDH-V, IDL3, IDL4, IDL5, IGMT4, IKU2, ILL5, ILL6, ILR1, ILR2, ILR3, IMK2, IMPA-2, IMPA-5,
IMPA-7, IMPA-8, IMS1, IMS2, INDH, INO80, INP1, IOS1, IP5PII, IPS1, IPT5, IPT7, IQD10, IQD13, iqd15, iqd17, IQD19, iqd2, IQD26, IQD3, iqd32, Iqd4, IQD5, IQD6, IRX1,
IRX12, IRX14-L, IRX3, ISA1, ISU1, ISU2, ITPK1, IVD, J11, JAG, JAL23, JAL33, JAL34, JAR1, JAZ1, JAZ10, JLO, JMJD5, JOSL, JP630, KAC2, KAN2, KAN3, KAT1, KCS1,
KCS10, KCS12, KCS19, KCS2, KCS3, KCS6, KCS8, KDTA, KEA1, KEA3, KEA4, KEG, KEU, KIN10, KINESIN-13A, KING1, KIS, KLCR1, KLCR2, KLCR3, KMS1, KNAT3, KNAT4, KNAT6, KNAT7,
KNU, KOB1, KOR2, KP1, KPL, KT1, KT2/3, KT5, KTI1, KUP10, KUP11, KUP9, LAC1, LAC10, LAC12, LAC16, LAC17, LAC2, LAC3, LAC5, LACS1, LACS2, LAF1, LAG13, LARP1a,
LARP6c, LAS, LAS1, LATE, LBA1, LBD1, LBD11, LBD15, LBD16, LBD19, LBD27, LBD29, LBD37, LBD38, LBD41, LBD7, LBD9, LBO1, LCAT3, LCL1, LCR11, LCR15, LCR29, LCR31, LCR34,
LCR38, LCR43, LCR44, LCR49, LCR54, LCR56, LCR60, LCR67, LCR71, LCR72, LCR76, LCR81, LCR85, LCV2, LCV3, LDA, LEA14, LEC2, LECRKA4.1, LECRKA4.2, LEJ1, LEW3, LFR, LFY, LGO,
LHB1B1, LHCA4, LHT1, LHT7, LIF2, LIG1, LIL3:1, LINC4, LIP1, LLG1, LOG2, LOG3, LOG5, LOG8, LON3, LOV1, LOX1, LOX5, LOX6, LPAT3, LPD1, LPLAT2, LPP4, LPR1, LPR2,
LpxA, LpxD1, LpxD2, LRB3, LrgB, LRL1, LRL2, LRR XI-23, LRX1, LSH10, LSH5, LSH7, LSMT-L, LSU2, LTA2, LTI65, LTI78, LTL1, LTP3, LTP4, LTP5, LTPG1, LUG, LUL4, LUP1,
LUP5, LURP1, LYK2, LYK4, LysoPL2, M17, MAA3, MAC5C, MAF4, MAKR1, MAKR2, MAKR3, MAKR4, MAKR6, MAN1, MAN2, MAN7, MAP18, MAP1D, MAP2B, MAP65-5, MAP65-8, MAP65-9, MAPKKK13, MAPKKK16,
MAPKKK17, MAPKKK20, MAPKKK21, MAPKKK5, MAPKKK7, MAT3, MBD1, MBD10, MBD3, MBD7, MBD9, MBF1A, MBF1C, MBP2, MC3, MC5, MC8, MC9, MCA2, MCCA, MCM2, MCM5, MCT1, MCT2, MDHAR,
MDP40, MEA, MEB1, MEB2, MED9, MEE13, MEE14, MEE16, MEE18, MEE21, MEE26, MEE32, MEE45, MEE48, MEE55, MEE62, MEE66, MEE8, MES10, MES11, MES17, MES19, MES7, MES8, MES9,
MET18, MFDX2, MGH3, MGL, MGP, MGP2, MGT3, MGT9, MHK, MIF1, MIF3, MIM, MIOX2, MIOX4, MIOX5, MIPS1, MIPS2, MIR156f, MIR156h, MIR157d, MIR158a, MIR163, MIR164a, MIR164b, MIR164c,
MIR165b, MIR166a, MIR167c, MIR168a, MIR169b, MIR169f, MIR171b, MIR171c, MIR172b, MIR172c, MIR172d, MIR172e, MIR173, MIR2111a, MIR2111b, MIR393b, MIR394a, MIR397a, MIR399c, MIR406, MIR416, MIR447b, MIR777, MIR822, MIR823,
MIR834, MIR837, MIR839, MIR842, MIR847, MIR851, MIR852, MIR858a, MIR867, MIR868, MIZ1, MKK10, MKK7, MKK8, ML1, ML5, MLO1, MLO12, MLO13, MLO2, MLO4, MLO9, MLP168, MLP28, MMD1,
MMP, MMT, MNP, MO1, MOP10, MOS4, MOT1, MP, MPK1, MPK10, MPK12, MPK15, MPK19, MPK2, MPK20, MPK5, MPL1, MRH1, MRH6, MRLK, MRN1, MS2, MSH6, MSL2, MSL3,
MSL4, MSL5, MSL9, MSR1, MSRB5, MSRB6, MT1C, MTM1, MTPA1, MTPA2, MTPB1, MUM2, MUR1, MUS81, MYB10, MYB100, MYB101, MYB104, MYB105, MYB107, MYB108, MYB109, MYB11, MYB112, MYB115,
MYB117, MYB119, MYB12, MYB120, MYB13, MYB14, MYB15, MYB16, MYB17, MYB19, MYB2, MYB20, MYB22, MYB24, MYB26, MYB28, MYB29, MYB3, MYB30, MYB305, MYB31, MYB32, MYB34, MYB36, MYB39,
MYB40, MYB45, MYB46, MYB48, MYB49, MYB50, MYB55, MYB6, MYB61, MYB65, MYB66, MYB68, MYB7, MYB70, MYB72, MYB74, MYB76, MYB79, MYB80, MYB81, MYB82, MYB83, MYB84, MYB85, MYB86,
MYB87, MYB9, MYB90, MYB96, MYB97, MYB98, MYBR1, MYC3, MYR2, NAC003, NAC006, NAC007, NAC010, NAC011, NAC012, NAC016, NAC019, NAC023, NAC024, NAC025, NAC036, NAC038, NAC041, NAC042, NAC045,
NAC046, NAC047, NAC048, NAC050, NAC052, NAC053, NAC057, NAC058, NAC061, NAC064, NAC069, NAC070, NAC073, NAC074, NAC075, NAC077, NAC083, NAC084, NAC085, NAC086, NAC090, NAC093, NAC094, NAC095, NAC096,
NAC1, NAC100, NAC102, NAC103, NAC105, NAC2, NAC3, NAC6, NADK2, NADP-ME3, NADP-ME4, NAGK, NAGS1, NAGS2, NAKR1, NAKR3, NANA, NAP, NAP12, NAP1;4, NAP7, NAPRT1, NAPRT2, NARA5, NAS2,
NAS4, NAT7, NAT8, NATA1, NBP35, NCED2, NCED3, NCED5, NCED6, NCRK, NCS1, NDA2, NDB2, NDB3, NDB4, NDF5, NdhO, NdhT, NDT1, NEF1, NEK2, NEK4, NEK6, Nek7, NET1A,
NET1C, NET2C, NET2D, NF-YA2, NF-YA8, NF-YB12, NF-YB4, NF-YB8, NF-YC8, NFD4, NFU3, NGA1, NGA3, NHL1, NHL25, NHX2, NHX6, NIA1, NIC1, NIC2, NIC3, NIG1, NIK1, NIK2, NIMIN1,
NIP1;2, NIP3;1, NIP5;1, NIP6;1, NIT1, NIT2, NIT3, NIT4, NLA, NLP7, nMAT1, NMNAT, NMT1, NOV, NP1, NPC4, NPGR1, NPH3, NPQ4, NPR3, NPY3, NPY4, NPY5, NRAMP3, NRAMP6,
NRP2, NRPA2, NRPB6B, NRPD1A, NRPD7, NRPE3B, NRT1.1, NRT1.6, NRT1.7, NRT1.8, NRT1:2, NRT2.2, NRT2.3, NRT2.6, NSH3, NSH4, NSP3, NSP4, NSP5, NST-K1, NST1, NTL, NTMC2T6.2, NTRB, NTRC,
NTT, NTT1, NUC, NUDT10, NUDT11, NUDT22, NUDT8, NUDX13, NUDX23, NYE1, OBP4, OCT1, OCT3, OCT5, OCT6, OEP16-1, OFP1, OFP13, OFP14, OFP16, OFP17, OFP2, OFP3, OFP4, OFP6,
OFP7, OLEO2, OPR2, OPS, OPT5, OPT7, OPT8, ORA59, ORG1, ORP1A, ORP3B, ORP4A, ORP4C, OTP51, OTP85, OTP87, OVA6, OXS2, OZF1, OZF2, p24beta2, p24delta5, P4H13, P5CS1, P5CS2,
PA2, PAB1, PAB3, PAC1, PAD3, PAD4, PAH1, PAI3, PAL1, PAL3, PAL4, PAO1, PAO2, PAO5, PAP1, PAP11, PAP14, PAP15, PAP17, PAP25, PAP28, PAP29, PAP6, PAP7, PAP85,
PAPP2C, PAPS1, PAPS3, PAR1, PARC6, PATL1, PBCP, PBP1, PBS3, PCAP1, PCB2, PCFS4, PCK1, PD1, PDAT, PDC3, PDCB4, PDE247, PDE327, PDE337, PDE345, PDF1.2c, PDF1.5, PDF2, PDF2.1,
PDH-E1 ALPHA, PDK, PDK1, PDLP2, PDLP3, PDLP4, PDS1, PDV2, PDX1.2, PE11, PEL3, PELPK2, PEN1, PEN2, PEPC1, PEPKR2, PER64, PERK11, PERK14, PERK15, PERK2, PERK4, PERK7, PETC, PETE1,
PEX11B, PEX11C, PEX11D, PEX14, PEX5, PFA-DSP1, PFA-DSP2, PFK7, PFN2, PFT1, PG1, PG2, PGAZAT, PGL4, PGLCT, PGM, PGP10, PGR5, PGR7, PGSIP3, PGSIP4, PGSIP5, PGSIP8, PHB, PHB5,
PHB7, PHI-1, PHL1, PHO1, PHO1;H1, PHOS32, PHOT1, Phox3, PHS1, PHS2, PHT1;1, PHT1;4, PHT1;7, PHT1;9, PHT2;1, PHT3;2, PHT4;6, PHV, PHYLLO, PI, PID2, PIF4, PIF7, PIMT2, PIN1,
PIN6, PIN7, PIN8, PIP1;5, PIP2;5, PIP2E, PIP3, PIP5K1, PIP5K9, PIRL1, PIRL2, PIRL5, PIRL6, PK3, PKDM7D, PKp3, PKS1, PKS2, PKT4, PLA2-GAMMA, PLAT2, PLC1, PLC2, PLC4, PLDALPHA3,
PLDBETA2, PLDEPSILON, PLDGAMMA1, PLDP2, PLIM2b, PLL2, PLL3, PLL5, PLP1, PLP4, PLP6, PLP9, PLT2, PMAT1, PMAT2, PMD2, PMDH1, PME2, PME61, PMEPCRA, PMI1, PMSR4, PMT1, PMT6, PMZ,
PNG1, PnsB2, PnsB5, PnsL1, PnsL2, POK2, POLGAMMA2, POP4, PORA, PORB, PP2-A11, PP2-A12, PP2-A13, PP2-A14, PP2-A7, PP2-A8, PP2-B1, PP2-B15, PP2-B2, PP2-B5, PP2-B6, PP2AA2, PP2C5, PPa1, PPa4,
PPC1, PPC4, PPDK, PPK1, PPOX, PPR596, PR1, PR4, PR5, PRA1.A3, PRA1.B1, PRA1.B3, PRA1.E, PRA1.F1, PRA1.G2, PRA8, PRB1, PRE1, PRK, PRK2A, PRK3, PRK5, PRK6, PRL, PRMT10,
PRMT6, PRN, PROPEP5, PRORP2, ProT3, PRP4, PRP40B, PRS2, PRXCA, PRXCB, PS2, PSAD-1, PSAE-1, PSAG, PSAH-1, PSAL, PSB27, PSB28, PSBO2, PSBP-1, PSBR, PSBY, PSD2, PSD3, PSEUDOSRKA,
PSK4, PSK6, PSKR1, PSL4, PSRP6, PSY1R, PTAC12, PTAC13, PTAC16, PTAC17, PTAC18, PTAC6, PTB1, PTB2, PTEN1, PTF1, PTL, PTR2, PTR4, PTR5, PUB12, PUB15, PUB19, PUB22, PUB23,
PUB25, PUB9, PUCHI, PUM10, PUM11, PUM13, PUM14, PUM15, PUM17, PUM18, PUM19, PUM20, PUM21, PUM22, PUM7, PUM9, PUP1, PUP10, PUP2, PUP3, PUP6, PUR5, PUT1, PVA12, PWD,
PYD1, PYD4, PYE, PYK10, PYL6, PYL7, QC, QRT2, QUA1, QWRF4, RAB28, RAB7A, RAB7B, RAB8C, RABA4B, RABB1a, RABE1c, RABG1, RABG3d, RAC10, RAC2, RAD23A, RAD23C, RAD23D, RAD50,
RAD51, RAD9, RALF23, RALFL16, RALFL19, RALFL20, RALFL22, RALFL33, RALFL5, RAN1, RAN4, RanBPM, RAP2.11, RAP2.4, Rap2.6L, RARE1, RAT5, RAV1, RAV2, RBCS1A, RBCS3B, RBK1, RBL2, RBL4, RBOH F,
RBOHA, RBOHD, RBP1, RCAR1, RCD1, RCE1, RCI2A, RCI3, RD19, RD20, RD21A, RD21B, RDM4, RDUF1, RDUF2, RECA3, REM22, REME1, RER1B, REV, RFC1, RFO1, RGA1, RGE1, RGF3,
RGL2, RGL3, RGLG2, RGLG4, RGP2, RGP3, RGXT1, RGXT2, RH1, RH8, RHA1B, RHA2A, RHA3A, RHA3B, RHB1A, RHD2, RHD6, RHL41, RHS12, RHS16, RHS17, RHS18, RHS8, RIC10, RIC3,
RIC4, RIC5, RING, RING1A, RIP2, RIP3, RIP4, RIP5, RIPK, RK1, RK2, RK3, RKD4, RKL1, RL2, RL5, RLK, RLK1, RLK4, RLM1, RLM3, RLP1, RLP11, RLP12, RLP20,
RLP21, RLP22, RLP23, RLP29, RLP31, RLP36, RLP37, RLP40, RLP47, RLP48, RLP49, RLP50, RLP51, RLP54, RLP55, RLP7, RLP9, RMA1, RNR2A, RNS1, RNS2, RNS3, ROD1, ROP1, ROP2,
ROPGAP3, ROPGEF1, ROPGEF10, ROPGEF11, ROPGEF13, ROPGEF3, ROPGEF4, ROPGEF7, ROPGEF8, ROPGEF9, ROS3, ROT4, RPD1, RPI2, RPL, RPL18, RPN10, RPN1A, RPN1B, RPP13, RPP5, RPS10B, RPS13A, RPS17, RPS18C,
RPS4, RPS6, RPSAb, RPT2, RR13, RR16, RR17, RR18, RR19, RR20, RR21, RR22, RR3, RRP4, RRS1, RS3, RS31a, RSH2, RSH3, RSL1, RSW10, RTFL1, RTFL10, RTFL15, RTFL16,
RTFL18, RTFL20, RTFL22, RTFL4, RTFL6, RTFL8, RTFL9, RTL1, RTL3, RTM3, RUB1, RUG3, RUL1, RUP1, RUP2, RVE2, RWA1, RWA4, RWP1, RXF12, RXF26, S6K2, SADHU8-1, SAE1A, SAF1,
SAG12, SAG13, SAG29, SAL2, SAM-2, SAP7, SARD1, SARK, SAUR19, SAUR20, SAUR22, SAUR23, SAUR26, SAUR27, SAUR28, SAUR29, SBE2.2, SBP2, SBP3, SBT3.3, SBT4.12, SBT4.13, SBTI1.1, SCA3, SCAMP4,
SCAMP5, SCE1, SCI1, SCL14, SCL21, SCP2, scpl10, scpl16, scpl18, scpl20, scpl23, scpl25, scpl29, scpl3, scpl30, SCPL32, scpl33, SCPL34, scpl36, scpl38, scpl44, SCPL45, scpl46, scpl47, scpl48,
SCPL51, scpl6, SCPL7, SCPL9, SCRL18, SCRL23, SCRL27, SCRL9, SDG21, SDG25, SDG40, SDH2-1, SDH4, SDN1, SDN2, SDP1, SDP1-LIKE, SDP6, SDR3, SDR4, SEC, SEC15A, SEC3A, SEC6, SECE1,
SEF, SEH, SEOa, SEOR1, SEP3, SERAT1;1, SERAT2;1, SEU, SFH3, SFP1, SGB1, SGP1, SGR2, SGR5, SGR9, SHB1, SHD, SHH1, SHM4, SHN1, SHP1, SHP2, SHT, SHV2, SHY2,
SIAR1, SIB1, SIEL, SIG4, SIM, SIP1, SIP1A, SIP2, SIP3, SIP4, SK10, SK13, SK15, SK19, SK21, SK42, SK5, SK6, SK8, SK9, SKIP1, SKIP3, SKIP5, SKL1, SKOR,
SKP2A, SKP2B, sks10, sks11, sks12, sks14, sks15, sks16, sks18, SKS2, sks4, sks5, SKS6, sks8, SKU5, SLAH1, SLAH2, SMAP1, SMAP2, SMB, SMC2, SMO1-1, SNC1, SNG1, SNL2,
SNL6, SNRK2-8, SNRK2.10, SNRK2.5, SNX1, SNZ, SOB3, SOB5, SOBIR1, SOM, SON1, SOS2, SOS3, SOT12, SOT16, SOUL-1, SP1L5, SPA3, SPHK2, SPK1, SPL12, SPL14, SPL15, SPL2, SPL9,
SPP1, SPPA, SPPL2, SPPL5, SPS1F, SPS3F, SPT, SPT1, SQD2, SQE2, SQE3, SQS2, SR1, SRD2, SRF4, SRF5, SRF7, SRFR1, SRO3, SRO4, SRO5, SRP2, SRS5, SRS7, SS2,
SSI2, SSL1, SSL3, SSP, SSP5, ST4C, STN7, STO, STP11, STP12, STP14, STP4, STP6, STP9, STRS1, STY1, STY2, STY46, STY8, STZ, SUB1, SUC2, SUC7, SUE4, SULTR1;2,
SULTR1;3, SULTR2;1, SULTR3;1, SULTR3;4, SUP, SUS1, SUS3, SUS5, SUS6, SUT2, SUT4, SUVH1, SUVH6, SVB, SVL4, SVL5, SVR7, SWEET1, SWEET10, SWEET11, SWEET12, SWEET2, SWEET3, SWEET7, SWEET8,
SWEETIE, SWI1, SWN, SYD, SYP112, SYP124, SYP125, SYP131, SYP31, SYP52, SYTD, SZF1, TAF11, TAF11b, TAF14, TAF7, TAFII15, TAFII59, TAP38, TAR2, TAS1B, TAS1C, TAT7, TBL1, TBL11,
TBL2, TBL20, TBL22, TBL23, TBL24, TBL25, TBL26, TBL27, TBL28, TBL3, TBL33, TBL37, TBL38, TBL4, TBL42, TBL45, TBL8, TBP1, TCH2, TCH4, TCP12, TCP15, TCP16, TCP4, TCP9,
TDR1, TED4, TEM1, TET13, TET14, TET3, TET6, TET8, TGA1, TGA10, TGA7, TGA9, TGG2, TGH, TH1, TH7, TH8, THA1, THFS, THH1, THO7, Tic20-IV, TIF3C2, TIL, TIL2,
TIM17-1, TIM44-2, TIP1;3, TIP4;1, TIP5;1, TIR1, TK1a, TK1b, TKI1, TKL, TLP-3, TLP1, TLP3, TLP5, TLP7, TMAC2, TMM, TMN6, TMO6, tny, TOC75-I, TON1A, TOP1ALPHA, TOP1BETA, TOPP6,
TOPP8, TPI, TPL, TPPB, TPPC, TPPD, TPPF, TPPG, TPPH, TPPJ, TPR12, TPR13, TPR14, TPR16, TPR2, TPR3, TPR7, TPS1, TPS10, TPS2, TPS21, TPS3, TPS8, TPS9, TPX1,
TRE1, TRFL1, TRFL3, TRFL4, TRFL9, TRH1, TRM10, TRM13, TRM15, TRM19, TRM23, TRM25, TRM27, TRM28, TRM3, TRM4, TRN2, TRP1, TRX5, TRXF2, TSD2, TT1, TT10, TT12, TT4,
TT5, TTA1, TTG2, TTL1, TTL2, TTL4, TTN1, TTN5, TTN7, TTN8, TUA4, TUB2, TUB6, TUB8, Tudor2, TUF, TXR1, ty2, TZP, U1A, U2.3, U2.6, U2B'', U4.2, U6-29,
UAP56b, UBC10, UBC17, UBC20, UBC29, UBC30, UBC32, UBC35, UBC36, UBC5, UBC6, UBP11, UBP14, UBP18, UBP3, UBP8, UBQ10, UBQ11, UCC1, UCC2, UCC3, UCH1, UCL1, UCN, UCNL,
UCP5, UF3GT, UFO, UGD1, UGD2, UGE2, UGE3, UGE5, UGP1, UGP2, UGT71B5, UGT71B8, UGT71C2, UGT72E1, UGT72E2, UGT72E3, UGT73B4, UGT73C1, UGT73C2, UGT73C6, UGT73D1, UGT74D1, UGT74E2, UGT74F1, UGT74F2,
UGT75B1, UGT75B2, UGT76B1, UGT76C1, UGT76D1, UGT76E1, UGT76E12, UGT78D3, UGT84A3, UGT84A4, UGT87A2, UGT89B1, UKL3, UKL5, UMAMIT13, UMAMIT14, UMAMIT16-psi, UMAMIT20, UMAMIT22, UMAMIT23, UMAMIT24, UMAMIT28, UMAMIT29, UMAMIT30, UMAMIT32,
UMAMIT34, UMAMIT35, UMAMIT36, UMAMIT39-psi, UMAMIT4, UMAMIT41, UMAMIT42, UMAMIT45, UMAMIT8, UNE1, UNE12, UNE14, UNE2, UNE7, UNE9, UPI, UPL4, UPP, UPS1, UPS4, URE, URH1, URH2, UTR1, UTr7,
UVR8, UXS3, UXS5, VAG2, VAMP723, VAMP727, VAR3, VDAC1, VDD, VEL1, VEL2, VFB2, VHA-A, VHP2;2, VIM1, VIN3, VIP1, VIP2, VIT1, VLN5, VND7, VPS15, VPS2.3, VPS24.2, VPS26A,
VPS28-1, VPS28-2, VPS9B, VSP1, VSR1, VSR2, VSR6, VSR7, VTE5, WAG1, WAG2, WAK2, WAK3, WAK4, WAKL1, WAKL4, WAKL5, WAKL6, WAT1, WAVE2, WAVH1, WCRKC1, WDL1, WES1, WIH3,
WIN2, WLIM1, WNK1, WNK2, WNK5, WNK9, WOX1, WOX10, WOX13, WOX14, WOX2, WPP3, WR3, WRI4, WRKY10, WRKY13, WRKY14, WRKY23, WRKY25, WRKY26, WRKY27, WRKY29, WRKY31, WRKY4, WRKY40,
WRKY42, WRKY47, WRKY48, WRKY49, WRKY51, WRKY53, WRKY55, WRKY58, WRKY6, WRKY61, WRKY65, WRKY66, WRKY71, WRKY75, WSD1, WUS, WVD2, XDH2, XERO1, XF1, XGD1, XI-I, XIA, XID, XIE,
XIP1, XLG2, XND1, XPB1, XRCC2, XTH10, XTH11, XTH17, XTH18, XTH20, XTH21, XTH24, XTH26, XTH29, XTH32, XTH33, XTH4, XTH6, XTH7, XTR6, XW6, XYL4, XYP1, YAB2, YDA,
YKT61, YLS2, YLS5, YSL1, YSL2, YSL3, YSL6, YSL7, YUC1, YUC10, YUC2, YUC3, YUC4, YUC5, YUC7, YUC8, YUC9, YY1, ZAT11, ZAT6, ZAT7, ZF1, ZF14, ZF2, ZFHD1,
ZFN2, ZFN3, ZFP10, ZFP2, ZFP4, ZIP10, ZIP11, ZIP3, ZIP4, ZIP5, ZKT, ZPR1, ZPR4, ZR3, ZW18, ZW2, ZW9
